# NCI-N87

Organism: Homo sapiens
Source: Enrichr library DepMap CRISPR GeneDependency CellLines 2023
Set type: genes whose CRISPR knockout reduces the fitness of a cancer cell line
Resource: https://depmap.org/

Genes (459):
IKZF3, NDUFB11, TADA2A, SAXO2, PIK3CA, PRKRIP1, YIPF5, CERS2, HSF1, TUFM, TM2D3, HAPSTR1, PAIP2, HSD17B7, MBTD1, CMC1, LARP7, KCNJ9, STX4, NDUFA8, NRBF2, BRAP, UQCRQ, YEATS2, P2RY12,
PIGH, OR10A7, GOLGA6B, HMGN4, BET1, LIN9, MARCHF9, OR5M11, MIEN1, PPP1R1B, MT1X, PGAP3, GFM1, MYBL2, FDX1, RANBP1, SPTLC2, FAM229A, MT1HL1, SPAG5, TIMM50, COG2, RPSA, RBM15, MRPL16,
RPRD2, ZNF208, RBM12, OTUD5, VPS50, CCDC90B, ATP6V0E1, FBXO47, AP1G1, ARL1, ZNF417, SNTA1, UBA6, DEFB135, MRPL40, RPL36A, SNX6, TUBD1, NDUFA6, SPRR1B, H2BC10, THOC6, H2AC7, KRT28, MT1A,
RNASEK, ARHGAP11A, MIX23, WDR26, RABL2A, RPL35A, TCERG1, ACTR3C, SACK1D, COG6, RPL7L1, P3H1, IQCB1, SSBP1, NCKAP1, FCGR1A, GSDMB, DUXA, PKN2, TEFM, SUZ12, ARPC2, RGP1, OR8K5, RHOC,
SLC35A1, LRRC37B, NSMCE2, NDUFB2, PSMG1, MLX, CAMLG, OR10A4, JMJD6, TMED5, POLR3D, KDM1A, ICE2, LCE1F, MRPL12, STIP1, PTGES3, BAZ1B, BCS1L, SPTSSA, MRPL9, ASPM, TBC1D31, MRPS15, RAB6A,
TM2D1, CCP110, KRT12, SLC39A10, ADAT3, ESCO2, RPL13A, H2AC25, VCL, THUMPD1, RIF1, COP1, STXBP3, MRPL18, H2BC26, MED7, MIIP, COX5B, PPIH, NUP35, NDUFAF7, HSP90AB1, ZNF83, CENPF, NACA2,
CASC3, PPP2R2A, LLPH, TRIM43, SHC3, DET1, EDC4, CEP97, DDA1, COXFA4, TIMMDC1, STAMBP, KIF14, SLC25A26, STK3, NDUFA5, H3C6, TPRKB, OR6K2, AP3M2, TEDC2, TSFM, CIT, MMGT1, PCMTD2,
FUBP1, FAF2, SINHCAF, RPS2, DNAJA1, JUP, GALK2, KRT8, RER1, COXFA4L2, METTL1, USP19, ZBTB7A, CPAP, PRDM10, MRPS6, RPS10, CLUH, YWHAZ, NDUFB8, C2orf76, KPNA6, KPNA4, RRN3, C9orf78,
CYC1, MAPKAP1, DICER1, NDE1, NFYA, TACC3, SMG1, PDE12, UBE2H, NDUFV1, ASNS, COASY, KMT2B, TUBB4B, NDUFB5, ASH2L, INTS4, ZNF486, CHRNG, UBC, COX4I1, USP18, RBM33, TLCD1, NUP37,
GTSE1, CCDC12, MIOS, CYFIP1, MARCHF5, NEUROD2, UFC1, MED23, FASN, COX11, TAX1BP3, EDF1, TAF13, OR52W1, DAZL, ANAPC13, LCE2C, ATP5MG, ZNG1A, OR51M1, VPS52, NDUFA2, RAB11A, LUC7L2, GAB1,
H1-2, MCPH1, APC, ARHGEF5, NFRKB, NME2, LAGE3, JUNB, SPMAP1, FBXO11, PPM1G, MRPL22, RAPGEFL1, RDM1, SNRNP48, ISYNA1, RPL22L1, USP30, MARCHF6, NDUFV2, GOLGA6D, COX6B1, TAF1D, MORN2, UQCC1,
CCNC, OR5H15, RNF181, FASTKD5, EMC4, SNX16, RICTOR, EXOC4, PRPF39, VPS36, ATP5PF, COQ2, DSTN, ZDHHC11, STRIP1, TM2D2, LENG8, SHC1, RPL15, PCDHA12, KRTAP21-1, ATXN7L3, GMNN, BIRC6, PEX13,
BOLA3, CCDC30, MTERF3, LELP1, CAND1, POLR1D, EMC1, ZNF706, CEPT1, PDCL, CACNB1, CWC25, MT2A, STEAP2, MRPL54, NDUFB6, MARCHF4, PIGW, RNF40, COA5, NDUFS7, RCC1L, MRPL3, MRPS31, MRPL50,
TWF1, UBE2V1, ZFP36L2, COIL, CKAP2, CNOT9, WDR70, ACOX1, AURKAIP1, LCN8, KRTAP9-9, KDSR, ARMH1, XAGE3, YTHDF2, KRTAP17-1, DIDO1, WDR76, INO80C, MZT2A, RPL6, LRRC1, OR2T6, NCOA6, ADSS2,
COX6C, COA3, RFC1, MRPL30, PNMT, RAB10, ZRANB2, ATP5MJ, CHIC2, CCDC77, UCHL5, DNAJC2, RAD9B, DHX35, CACYBP, RTTN, EXOC2, TCF7L2, PABIR1, KRTAP29-1, KLF5, MRPL51, EPOP, NDUFB1, IER3IP1,
DCP2, OR5B3, MT1G, RSRC2, RCOR1, SVBP, ZNF587, RGS13, UBR5, MTRF1, MSMO1, CLCC1, LENG1, WDR36, MRPS25, ZFP69, CEP85, CIBAR1, ATP23, ZBED11, FAM50A, FARS2, HEXIM1, PIGS, GID8,
TOX4, TMEM167A, TXNRD1, ASCC3, FAM91A1, MAEA, NDUFS1, RPL23A, SNRPD3, CFAP97D1, PRAMEF18, WASF2, DROSHA, PEX14, AKIRIN1, VPS29, CBLL1, KRAS, GPATCH1, CPAMD8, GPX8, UQCRB, NUFIP2, TUBE1, ARPP19,
RPL21, SLIRP, TUBA1A, OR6C65, MEIOB, TMEM201, FERMT1, AFDN, DPM1, OR4K1, OR5T2, MED10, SAMD4B, ATP5MK, FAAP20, NDUFS2, WDR73, LASP1, MRPS27, NSMCE4A, PDSS1, SOS1, LAMTOR4, EEF1A1, KMT2D,
SUGP2, ERBB2, VPS53, COX10, HAP1, NDUFB4, IFNA5, DEFB129, RALBP1
